Organism: Homo sapiens
Source: Harmonizome dataset Pathway Commons Protein-Protein Interactions
Set type: interacting protein
Association: protein-protein associations from low-throughput or high-throughput protein-protein interaction data
Measurement: association by data aggregation

Genes (5):
- CDC37 (cell division cycle 37, HSP90 cochaperone)
- UBC (ubiquitin C)
- HNF4A (hepatocyte nuclear factor 4 alpha)
- NRF1 (nuclear respiratory factor 1)
- TGFBR1 (transforming growth factor beta receptor 1)

Gene list: WDR13
WD repeat domain 13. This gene encodes a member of the WD repeat protein family. WD repeats are minimally conserved regions of approximately 40 amino acids typically bracketed by Gly-His and Trp-Asp (GH-WD), which may facilitate formation of heterotrimeric or multiprotein complexes. Members of this family are involved in a variety of cellular processes, including cell cycle progression, signal transduction, apoptosis, and gene regulation. This gene is widely expressed in various tissues. Multiple alternatively spliced transcript variants have been described for this gene. [provided by RefSeq, Oct 2009] (NCBI Entrez Gene Database, 64743)
Link: http://www.ncbi.nlm.nih.gov/gene/64743
